Set: decreased urine protein level
Species: Mus musculus (genes given as human orthologs)
Database: Harmonizome dataset MPO Gene-Phenotype Associations
Description: less than the normal amount of proteins in the urine (Mammalian Phenotype Ontology, MP_0002963)
Link: http://www.informatics.jax.org/searches/Phat.cgi?id=MP:0002963
Set type: phenotype
Association: gene-phenotype associations from phenotyping studies of knockout mice
Measurement: association by various assays depending on phenotype

Genes (8):
- LEPR (leptin receptor)
- C3 (complement C3)
- HPS4 (HPS4 biogenesis of lysosomal organelles complex 3 subunit 2)
- STAT3 (signal transducer and activator of transcription 3)
- BLOC1S5 (biogenesis of lysosomal organelles complex 1 subunit 5)
- STAT5B (signal transducer and activator of transcription 5B)
- AR (androgen receptor)
- PRKACA (protein kinase cAMP-activated catalytic subunit alpha)
